GO term: sialylation
Species: Macaca mulatta
Database: Gene Ontology annotations
Description: The covalent attachment of sialic acid to a substrate molecule.
Identifier: GO:0097503
Parent terms: is a macromolecule modification
Aspect: biological process
Evidence codes: IBA biological aspect of ancestor; IEA electronic annotation

Genes annotated directly (5):
- ST6GAL2 (ST6 beta-galactoside alpha-2,6-sialyltransferase 2): involved in, IBA; IEA
- ST6GAL1 (ST6 beta-galactoside alpha-2,6-sialyltransferase 1): involved in, IBA; IEA
- ST3GAL1 (ST3 beta-galactoside alpha-2,3-sialyltransferase 1): involved in, IBA
- ST3GAL2 (ST3 beta-galactoside alpha-2,3-sialyltransferase 2): involved in, IBA; IEA
- LOC704947: involved in, IBA

Genes annotated directly: involved in, IEA (4):
- ST3GAL4 (ST3 beta-galactoside alpha-2,3-sialyltransferase 4)
- ST8SIA2 (ST8 alpha-N-acetyl-neuraminide alpha-2,8-sialyltransferase 2)
- ST8SIA3 (ST8 alpha-N-acetyl-neuraminide alpha-2,8-sialyltransferase 3)
- ST8SIA4 (ST8 alpha-N-acetyl-neuraminide alpha-2,8-sialyltransferase 4)
